Organism: Dictyostelium discoideum
Source: Gene Ontology annotations
Aspect: cellular component
Evidence codes: IBA biological aspect of ancestor; IEA electronic annotation; ISS sequence or structural similarity

Genes annotated directly (7):
- taf9 (TFIID subunit): part of, ISS; IBA
- taf5 (TFIID subunit): part of, ISS; IBA; IEA
- gtf2a1: part of, IBA
- taf13 (TFIID subunit): part of, ISS
- DDB_G0279179 (hypothetical protein): part of, IEA; IBA
- DDB_G0285493 (hypothetical protein): part of, IEA; IBA
- DDB_G0268982 (hypothetical protein): part of, IBA

Genes annotated directly: part of, IEA; ISS; IBA (6):
taf7 taf6 taf11 taf1 taf12 taf2

GO term: transcription factor TFIID complex
A complex composed of TATA binding protein (TBP) and TBP associated factors (TAFs); the total mass is typically about 800 kDa. Most of the TAFs are conserved across species. In TATA-containing promoters for RNA polymerase II (Pol II), TFIID is believed to recognize at least two distinct elements, the TATA element and a downstream promoter element. TFIID is also involved in recognition of TATA-less Pol II promoters. Binding of TFIID to DNA is necessary but not sufficient for transcription initiation from most RNA polymerase II promoters.
Identifier: GO:0005669
Parent terms: is a RNA polymerase II transcription regulator complex; part of RNA polymerase II, holoenzyme
